mRNA guanylyltransferase activity
Dictyostelium discoideum, Gene Ontology annotations

Catalysis of the reaction: GTP + (5')pp-Pur-mRNA = diphosphate + G(5')ppp-Pur-mRNA; G(5')ppp-Pur-mRNA is mRNA containing a guanosine residue linked 5' through three phosphates to the 5' position of the terminal residue.

Identifier: GO:0004484
Synonyms: GTP:mRNA guanylyltransferase activity
Parent terms: is a RNA guanylyltransferase activity
Aspect: molecular function
Evidence codes: IBA biological aspect of ancestor; IEA electronic annotation

Genes annotated directly (1):
- DDB_G0289199 (hypothetical protein): enables, IEA; IBA
